L-leucine transmembrane transporter activity
Danio rerio, Gene Ontology annotations

Enables the transfer of L-leucine from one side of a membrane to the other. L-leucine is 2-amino-4-methylpentanoic acid.

Identifier: GO:0015190
Parent terms: is a neutral L-amino acid transmembrane transporter activity; is a L-amino acid transmembrane transporter activity; is a branched-chain amino acid transmembrane transporter activity
Aspect: molecular function
Evidence codes: IDA direct assay

Genes annotated directly (1):
- slc38a9 (solute carrier family 38 member 9): enables, IDA PMID:33296665
